Organism: Macaca mulatta
Source: Gene Ontology annotations
Aspect: biological process
Evidence codes: IEA electronic annotation

Genes annotated directly: involved in, IEA (5):
RMI1, BLM, GEN1, TOP3A, RMI2

Further genes annotated to more specific terms (3):
EME1 MUS81 XRCC3

GO term: resolution of DNA recombination intermediates
The cleavage and rejoining of intermediates, such as Holliday junctions, formed during DNA recombination to produce two intact molecules in which genetic material has been exchanged.
Identifier: GO:0071139
Synonyms: resolution of recombination intermediates
Parent terms: is a DNA metabolic process; part of DNA recombination
Child terms with annotated genes: resolution of mitotic recombination intermediates (4)
